GO term: peptide-O-fucosyltransferase activity
Species: Canis lupus familiaris
Database: Gene Ontology annotations
Description: Catalysis of the transfer of an alpha-L-fucosyl residue from GDP-beta-L-fucose to the serine hydroxy group of a protein acceptor.
Identifier: GO:0046922
Parent terms: is a fucosyltransferase activity; is a catalytic activity, acting on a protein
Aspect: molecular function
Evidence codes: IBA biological aspect of ancestor; IEA electronic annotation; ISS sequence or structural similarity

Genes annotated directly (4):
- POFUT4 (protein O-fucosyltransferase 4): enables, IEA
- POFUT2 (protein O-fucosyltransferase 2): enables, IEA; IBA
- POFUT3 (protein O-fucosyltransferase 3): enables, IEA; ISS
- POFUT1 (protein O-fucosyltransferase 1): enables, IEA; IBA
